Gene list: Z DISC
Species: Homo sapiens
Database: Enrichr library COMPARTMENTS Curated 2025
Set type: proteins located in a subcellular compartment
Resource: https://compartments.jensenlab.org/Search

Genes (88):
STUB1, MYOT, ATP2B4, OBSCN, SYNE2, TRIM63, BMP10, NEB, MYOZ1, ACTN4, RTN2, RYR3, ACTN1, KCNN2, TCAP, SRI, NEBL, MYOZ2, PARVB, SYNPO, BIN1, CACNA1C, PPP2R5A, FMNL3, PDLIM2,
HRC, NOS1AP, TTR, CACNA1D, ITGB1BP2, LDB3, SORBS2, DES, PPP1R12A, PPP1R12B, SLC4A1, SLC8A1, NEXN, PCNX4, CASQ1, PALLD, FKBP1A, ASB2, CFL2, MYPN, PDLIM4, CSRP2, IGFN1, KY, FLNA,
PDE4B, FKBP1B, CAPN3, MYOZ3, PDLIM3, NOL6, SYNPO2L, ANK3, SCN8A, UNC13D, PRICKLE4, FLNB, DST, FHL2, KCNE1, ANK2, ACTN3, ACTN2, PDLIM5, RYR2, PKN1, GGPS1, SYNPO2, SYNC, DMD,
DNAJB4, RYR1, SCN1A, PDLIM7, FHL5, CASQ2, CSRP3, PDLIM1, SCN3B, SCN5A, CSRP1, DNAJB6, OBSL1
